Gnb1
Mus musculus, miEAA, miRTarBase mature

microRNAs (2):
mmu-miR-7b-5p, mmu-miR-324-3p
